Gene list: Malonyl-CoA decarboxylase deficiency
Species: Homo sapiens
Database: Enrichr library Rare Diseases GeneRIF ARCHS4 Predictions
Set type: genes associated with a disease
Resource: https://www.ncbi.nlm.nih.gov/gene/about-generif

Genes (200):
AC156455.2, ACOT11, ADAMTSL3, ADGRD2, AKR1B15, AL023806.1, ALG14, AP4S1, AP5S1, APOL4, ARHGAP28, ASB3, ASPA, ATXN3, BCDIN3D, BRICD5, C15orf40, C2orf81, CA5A, CACNA1A, CCDC122, CCDC125, CDKL1, CENATAC, CEP43,
CFAP69, CFAP92, CHST12, CHST5, CLN5, CMSS1, CNR2, COMMD4, COX18, CRYBB2P1, CTB-60B18.10, CYB5R5, DCUN1D3, DLEU1, DMAC2L, DNASE1, DNASE1L2, ELOC, EMG1, EPB41L4A, ERCC4, ERVW-1, FAM221A, FAM228B, FAM241A,
FBXO48, FRK, GBP1P1, GLB1L3, GNRHR2, GPLD1, GPR35, GPR85, GSTO2, HCAR1, HELB, HINFP, HMGN1P14, HNRNPA1P54, HTN1, HYPK, IGFL4, INO80C, INTU, KCNA7, KCNC4, KCNMB1, KIAA1210, KLHL33, LRRC2,
LRRC37A, LSM3, MAP3K12, MARVELD2, MCF2L2, METTL21A, METTL8, MORN3, MPV17L, MRNIP, MRPL42, MRPS17, MSLNL, MTHFD2P1, MTRFR, MYLK3, MYO3B, MYORG, NDUFA9, NDUFV3, NOS1, NQO2, NUGGC, OLA1P3, OPA3,
OPRD1, P2RX5-TAX1BP3, P2RY11, PCDHB1, PCNX2, PDE6A, PDGFA, PDZD7, PEX26, PGBD4, PHKG1, PKD1L2, POLR1G, POLR2J3, POU5F1B, PPARA, PPIAL4G, PTCD1, PUS1, RAD51D, RASEF, RILPL1, RNASEH2B, RNF225, RP11-10O17.1,
RP11-111M22.2, RP11-124L9.2, RP11-307A17.2, RP11-43P5.1, RP11-451G4.2, RP11-536C10.3, RP11-93O17.2, RPAP2, RPL17-C18orf32, RPL39L, RPLP0P2, RPP14, RPS2P45, RPS6KA5, RSKR, SACK1F, SCAND2P, SCLY, SFI1, SFXN2, SHISA9, SIGLEC11, SLC25A16, SLC25A48, SLC27A5,
SLC35E3, SLC36A2, SLC60A2, SLFNL1, SLIRP, SNRPD1, SNX22, SPATA17, SPATA6L, SPIRE2, SPRYD4, ST3GAL2, SULT1A1, SUZ12P1, TCF23, TFAP4, TIGD1, TIMM50, TLCD2, TMEM120B, TMEM182, TMEM184A, TMEM212, TRIM41, TRIM72,
TRIM73, TSLIG1, TTC39C, TTC7B, UBTFL9, USHBP1, USP8, WTIP, XPNPEP3, XRCC2, ZBTB8B, ZC3H11D, ZC3H8, ZNF19, ZNF26, ZNF320, ZNF483, ZNF66, ZNF670-ZNF695, ZNF688, ZNF70, ZNF793, ZNF8, ZNF814, ZNF891
